# spermatogenic failure 87

Organism: Rattus norvegicus
Source: Rat Genome Database disease ontology annotations
Evidence codes: ISO sequence orthology

A spermatogenic failure characterized by total fertilization failure due to inability of mutant sperm to penetrate the zona pellucida that has material basis in homozygous mutation in the ACR gene on chromosome 22q13.33.

Genes annotated directly (1):
- Acr (acrosin): ISO from ClinVar; ISO from OMIM

Identifier: DOID:0070586
Synonyms: SPGF87
Parent terms: is a autosomal recessive disease; is a spermatogenic failure
